cobalamin metabolic process
Mus musculus, Gene Ontology annotations

The chemical reactions and pathways involving cobalamin (vitamin B12), a water-soluble vitamin characterized by possession of a corrin nucleus containing a cobalt atom.

Identifier: GO:0009235
Synonyms: cobalamin metabolism; vitamin B12 metabolic process; vitamin B12 metabolism
Parent terms: is a tetrapyrrole metabolic process
Child terms with annotated genes: cobalamin catabolic process (1)
Aspect: biological process
Evidence codes: IBA biological aspect of ancestor; IC inferred by curator; IEA electronic annotation; IMP mutant phenotype; ISO sequence orthology; ISS sequence or structural similarity

Genes annotated directly (9):
- Mtr (5-methyltetrahydrofolate-homocysteine methyltransferase): involved in, IMP PMID:11158293; IEA; ISO
- Mmab (methylmalonic aciduria (cobalamin deficiency) cblB type homolog (human)): acts upstream of or within, IC PMID:12514191 | involved in, IC PMID:12514191; ISS; IEA; ISO
- Abcd4 (ATP-binding cassette, sub-family D member 4): involved in, ISS; IEA; ISO
- Mmaa (methylmalonic aciduria (cobalamin deficiency) type A): involved in, IEA; ISO PMID:31056463
- Mtrr (5-methyltetrahydrofolate-homocysteine methyltransferase reductase): involved in, IMP PMID:17369066; IEA
- Amn (amnionless): involved in, IEA
- Mmadhc (methylmalonic aciduria (cobalamin deficiency) cblD type, with homocystinuria): involved in, IEA; ISS; IBA; ISO; 1 more
- Mmachc (methylmalonic aciduria cblC type, with homocystinuria): involved in, ISS; IBA; IEA; ISO; 2 more
- Cubn (cubilin): involved in, IEA
